Organism: Homo sapiens
Source: Gene Ontology annotations
Aspect: biological process
Evidence codes: IBA biological aspect of ancestor; IEA electronic annotation; IMP mutant phenotype; ISS sequence or structural similarity

Genes annotated directly (1):
- TERF2 (telomeric repeat binding factor 2): involved in, IMP PMID:15507207; ISS; IBA; IEA

GO term: negative regulation of telomere maintenance via recombination
Any process that stops, prevents, or reduces the frequency, rate or extent of a recombinational process involved in the maintenance of proper telomeric length.
Identifier: GO:0032208
Synonyms: down regulation of telomere maintenance via recombination; down-regulation of telomere maintenance via recombination; downregulation of telomere maintenance via recombination
Parent terms: is a negative regulation of telomere maintenance; is a regulation of telomere maintenance via recombination; is a negative regulation of mitotic recombination; is a negative regulation of DNA recombination at telomere
Regulates: negatively regulates telomere maintenance via recombination
